Organism: Homo sapiens
Source: DGIdb

Targets (7):
- CSF1R (colony stimulating factor 1 receptor): inhibitor; GuideToPharmacology
- CYP3A4 (cytochrome P450 family 3 subfamily A member 4): DTC
- FLT1 (fms related receptor tyrosine kinase 1): inhibitor; ChEMBL, GuideToPharmacology
- FLT4 (fms related receptor tyrosine kinase 4): inhibitor; ChEMBL
- KDR (kinase insert domain receptor): inhibitor; ChEMBL, GuideToPharmacology, TTD, TdgClinicalTrial
- KIT (KIT proto-oncogene, receptor tyrosine kinase): inhibitor; ChEMBL, GuideToPharmacology, TTD
- RAF1 (Raf-1 proto-oncogene, serine/threonine kinase): inhibitor; GuideToPharmacology

Compound: OSI-930
